Relations of Homo sapiens INSRR in curated interaction databases, through Pathway Commons

INSRR interacts with ACVR1 (BioGRID) [PMID 33961781]; ACVR1B (BioGRID) [PMID 33961781]; AIP (IntAct/BioGRID) [PMID 35384245]; ALDH3A2 (IntAct/BioGRID) [PMID 35384245]; ANKLE2 (BioGRID) [PMID 33961781]; ARF4 (IntAct/BioGRID) [PMID 35384245]; ARHGEF40 (BioGRID) [PMID 33961781]; ASH2L (BioGRID) [PMID 33961781]; AXL (IntAct/BioGRID) [PMID 33961781, 35384245]; BMPR1A (BioGRID) [PMID 33961781]; CALM1 (BioGRID) [PMID 35384245]; CALM2 (IntAct/BioGRID) [PMID 35384245]; CALM3 (BioGRID) [PMID 35384245]; CDC37 (IntAct/BioGRID) [PMID 33961781, 35384245]; CDKAL1 (BioGRID) [PMID 33961781]; CHP1 (IntAct/BioGRID) [PMID 35384245]; CKAP4 (IntAct/BioGRID) [PMID 35384245]; CLCC1 (IntAct/BioGRID) [PMID 35384245]; CTDSP2 (IntAct/BioGRID) [PMID 28065597]; CXXC1 (BioGRID) [PMID 33961781]; CYP51A1 (BioGRID) [PMID 33961781]; DCAKD (BioGRID) [PMID 33961781]; DDR1 (BioGRID) [PMID 33961781]; DDX56 (IntAct/BioGRID) [PMID 35384245]; DEFB116 (BioGRID) [PMID 33961781].
INSRR interacts with DNAJB11 (IntAct/BioGRID) [PMID 35384245]; DNAJC10 (IntAct/BioGRID) [PMID 35384245]; DSC3 (BioGRID) [PMID 35384245]; EMD (IntAct/BioGRID) [PMID 35384245]; EPHA8 (IntAct/BioGRID) [PMID 35384245]; ERBB2 (BioGRID) [PMID 30898150, 33961781]; FKBP5 (BioGRID) [PMID 33961781]; FKBP8 (BioGRID) [PMID 33961781]; GNG12 (IntAct/BioGRID) [PMID 35384245]; GRB2 (IntAct/BioGRID) [PMID 35384245]; GRWD1 (IntAct/BioGRID) [PMID 35384245]; HAL (IntAct/BioGRID) [PMID 35384245]; HMGCR (BioGRID) [PMID 33961781]; HNRNPCL2 (IntAct/BioGRID) [PMID 35384245]; HSP90AA1 (IntAct/BioGRID) [PMID 22939624, 33961781, 35384245]; HSP90AA5P (BioGRID) [PMID 33961781]; HSP90AB1 (IntAct/BioGRID) [PMID 22939624, 33961781, 35384245]; HSP90AB3P (BioGRID) [PMID 33961781]; HSPA1A (BioGRID) [PMID 35384245]; HSPA1B (BioGRID) [PMID 35384245]; HSPA7 (BioGRID) [PMID 35384245]; IDH2 (BioGRID) [PMID 33961781]; IGF1R (IntAct/BioGRID) [PMID 33961781, 35384245]; INSR (IntAct/BioGRID/HPRD) [PMID 8916919, 33961781, 35384245]; JAK1 (BioGRID) [PMID 33961781].
INSRR interacts with KRT27 (HPRD) [PMID 10329736]; KRT83 (BioGRID) [PMID 35384245]; LEMD3 (BioGRID) [PMID 33961781]; LRRC49 (IntAct/BioGRID) [PMID 35384245]; MEOX2 (BioGRID) [PMID 32296183]; MMGT1 (BioGRID) [PMID 33961781]; MRPS23 (IntAct/BioGRID) [PMID 35384245]; MTDH (IntAct/BioGRID) [PMID 35384245]; MYADM (BioGRID) [PMID 33961781]; MYO1B (IntAct/BioGRID) [PMID 35384245]; MYO1D (IntAct/BioGRID) [PMID 35384245]; NOP53 (IntAct/BioGRID) [PMID 35384245]; NSA2 (IntAct/BioGRID) [PMID 35384245]; OSBPL5 (BioGRID) [PMID 33961781]; OSBPL8 (BioGRID) [PMID 33961781]; OTULIN (BioGRID) [PMID 33961781]; PIK3R2 (BioGRID) [PMID 35384245]; PKMYT1 (BioGRID) [PMID 33961781]; PLCD3 (BioGRID) [PMID 33961781]; PRKCA (BioGRID) [PMID 33961781]; PRKCD (BioGRID) [PMID 33961781]; PTPN1 (BioGRID) [PMID 33961781]; RAB13 (BioGRID) [PMID 33961781]; RBBP5 (BioGRID) [PMID 33961781]; RHBDF2 (BioGRID) [PMID 33961781].
INSRR interacts with S100A8 (BioGRID) [PMID 35384245]; SETD1A (BioGRID) [PMID 33961781]; SLC27A4 (BioGRID) [PMID 33961781]; SREBF1 (BioGRID) [PMID 33961781]; SRPRA (IntAct/BioGRID) [PMID 35384245]; SRPRB (IntAct/BioGRID) [PMID 35384245]; STIM1 (IntAct/BioGRID) [PMID 35384245]; STYX (IntAct/BioGRID) [PMID 28065597]; TACC1 (IntAct/BioGRID) [PMID 35384245]; TAP1 (BioGRID) [PMID 33961781]; TMEM200A (BioGRID) [PMID 33961781]; TUBB3 (BioGRID) [PMID 35384245]; TXNDC5 (IntAct/BioGRID) [PMID 35384245]; TYW1 (BioGRID) [PMID 33961781]; VAPB (IntAct/BioGRID) [PMID 35384245]; VASN (BioGRID) [PMID 33961781]; VCPIP1 (BioGRID) [PMID 33961781]; VRK2 (BioGRID) [PMID 33961781]; ZMYM3 (BioGRID) [PMID 33961781].